# NONMMUG042614

Organism: Mus musculus
Source: miEAA, NPInter mature

microRNAs (6):
- mmu-miR-185-5p
- mmu-miR-3473a
- mmu-miR-361-5p
- mmu-miR-423-3p
- mmu-miR-6921-5p
- mmu-miR-882
